# Charcot-Marie-Tooth disease dominant intermediate D

Organism: Homo sapiens
Source: GenCC gene-disease validity submissions

Genes (1):
- MPZ (myelin protein zero): supportive (autosomal dominant, Orphanet) PMID:10406984

Identifier: MONDO:0011909
